Organism: Caenorhabditis elegans
Source: WormBase anatomy annotations

Genes expressed here (31):
- gsa-1 (Guanine nucleotide-binding protein G(s) subunit alpha): WBPaper00002864
- myo-3 (Myosin-3): uncertain, WBPaper00001014
- F25H8.16 (ncRNA): WBPaper00053777
- unc-68 (Ryanodine receptor): uncertain, WBPaper00005595
- unc-38 (Acetylcholine receptor subunit alpha-type unc-38): WBPaper00029114; WBPaper00038246
- smp-1 (Sema domain-containing protein;Semaphorin-1A): WBPaper00005258
- unc-63 (Acetylcholine receptor subunit alpha-type unc-63): WBPaper00038246
- Y39B6A.9 (Glycine-rich cell wall structural protein 1.8-like): WBPaper00026629
- egl-2 (Potassium voltage-gated channel protein eag): WBPaper00059520
- plx-1 (Sema domain-containing protein): WBPaper00013415
- itr-1 (Inositol 1,4,5-trisphosphate receptor itr-1): WBPaper00026608
- unc-55 (Nuclear hormone receptor unc-55): WBPaper00032054
- unc-15 (Paramyosin): uncertain, WBPaper00001014
- fli-1 (Protein flightless-1 homolog): uncertain, WBPaper00030927
- mab-23 (DM domain-containing protein mab-23): uncertain, WBPaper00005463
- ace-1 (Acetylcholinesterase 1): WBPaper00003620
- gar-3 (Muscarinic acetylcholine receptor gar-3): WBPaper00029114
- etr-1 (RRM domain-containing protein): WBPaper00003747
- tni-3 (Troponin I 3): WBPaper00006358
- egl-5 (Homeobox protein egl-5): WBPaper00003426
- acr-16 (Acetylcholine receptor subunit alpha-type acr-16): WBPaper00038246
- unc-29 (Acetylcholine receptor subunit beta-type unc-29): WBPaper00038246
- flp-13 (SPSAVPLIRF-amide): partial, WBPaper00024197
- plc-3 (1-phosphatidylinositol 4,5-bisphosphate phosphodiesterase gamma plc-3): WBPaper00032000
- ntr-1 (G-protein coupled receptors family 1 profile domain-containing protein;Nematocin receptor 1): uncertain, WBPaper00041684
- unc-43 (Calcium/calmodulin-dependent protein kinase II association-domain domain-containing protein;Calcium/calmodulin-dependent protein kinase type II): WBPaper00031105
- lev-11 (Levamisole resistant protein 11;Tropomyosin;Tropomyosin isoforms a/b/d/f;Tropomyosin isoforms c/e): WBPaper00002237
- csb-1 (DNA repair and recombination protein RAD54-like): uncertain, WBPaper00005346
- unc-103 (Cyclic nucleotide-binding domain-containing protein;Potassium voltage-gated channel unc-103): WBPaper00027020
- egl-8 (1-phosphatidylinositol 4,5-bisphosphate phosphodiesterase;1-phosphatidylinositol 4,5-bisphosphate phosphodiesterase beta egl-8;Phosphoinositide phospholipase C): WBPaper00026608
- unc-45 (UNC-45/Cro1/She4 central domain-containing protein): WBPaper00003891

Structure: spicule protractor muscle
Identifier: WBbt:0005826
Parent terms: is a spicule muscle
